Transcription factor: TFEC (transcription factor EC)
Species: Homo sapiens
Database: ChEA3 tissue library, hematopoietic
Content: genes co-expressed with the factor in samples of this tissue

Co-expressed genes (300):
CYCSP30, GOLT1A, AKR1B1P1, HSD17B3, KRT90P, AL034550.1, OR5BT1P, LLPHP1, NUDT19P5, AGGF1P5, COL24A1, KCNAB2, PLCB2, STIP1P3, EMB, SPTLC1P1, IRAK3, MACROH2A1, AC006026.1, DOCK2, RP3-431A14.4, ATP8B4, TGOLN2, SPDYE17, DGKZ,
ARRB1, MAN2B1, RPL26, FNBP1, MCL1, PRAM1, RP11-157J24.1, GOLGA8N, PARVG, RP11-488L18.4, ATG16L2, ANXA1, ESYT2, ZNF185, LRRIQ3, FUT4, TMEM123, ACADVL, PTGER4, MSRB3, RPS24, CTDSP1, CARD9, CEBPA, NCKAP1L,
RP11-613H2.3, ARHGAP4, MTRF1L, SLC38A10, SRGN, PLXND1, TPT1, PGK2, STAC3, PGM1, DMXL2, HACD4, ITGB2, IFI44L, SUN2, SH3BP1, LENG8, TLR2, RAB44, AHNAK, PCNAP4, CICP14, RAB32, WHR1B, TPP1,
APLP2, MYO1F, ZYX, SLC75A1, INPPL1, MBOAT7, STING1, CLCN7, ITPRID2, MFSD1, CTD-2139B15.1, ETS2, MYO1G, LTB4R2, FLNA, TNRC18, OS9, NUFIP2, CHPF2, LYZ, PIEZO1, OSBPL5, CCNL1, CAPN15, SPN,
PIWIL4, GRK2, RP11-271K11.1, TBC1D9B, EMILIN2, FLT3, MYO15B, GOLGA8J, FES, SPNS2, RNF130, HMGB3P5, COMMD5, ARHGAP45, CYBA, ADGRE5, PPP6R1, RPS8, P2RY4, PTP4A1, VIM, MBNL1, RUNX1, KLF6, ZXDC,
SLC26A3, RPL22, RPL10A, RP4-816N1.8, AKT1, PREX1, SSH3, KRT18P29, GNAI2, ARHGEF1, LCP1, FOSL2, RASGRP2, ERLIN1, C11orf21, HDAC10, NPM1P50, MSN, PARP10, RPS6KA4, DENND11, CREG1, RP4-713B5.2, POMT1, STAT6,
TBC1D2, ARHGEF6, DDX17, SLC17A9, RASAL3, CERK, APH1A, DEF6, CTSA, LRCH4, APOBR, WAS, BLTP2, CSF3R, LAMP1, PGS1, SIRPB2, VSIR, PLXNB2, TRBV8-2, AIFM3, TLR4, SYPL1, XRN2, ACTR1B,
RPL39, PTGER2, CORO1A, EIF4A1, IER2, DENND3, ATF6B, RPL7A, SF1, RPS4X, PBX2, CPXM1, DCPH1, TLN1, CTSZ, MTURN, MTIF2, NRROS, RP11-146E23.2, PKN1, RPL31P50, TMC8, NPEPL1, NUP210, NAPRT,
TMEM170B, ARHGEF2, ATXN7L3, TRMT11, MS4A6A, EVI2B, SPI1, CITED2, CD300LF, FOSB, HSD3BP4, UNC13D, HNRNPUL1, SIRPA, PPAN-P2RY11, U2AF2, RP11-486G15.1, ACTR2, ACAP3, FBXL6, CDC50A, AL513122.1, VIL1, NBEAL2, TMEM259,
DLG4, CHST11, C1RL, IPPKP1, SERPINB1, AGPAT2, ANKRD13D, TMEM14EP, GRN, MS4A6E, GRAMD4, GMIP, ANAPC2, AC093162.5, GLIPR1, SUGP2, HEBP2, PURB, SPTLC2, RIN3, TKT, PI4KA, ATP6AP1, IQGAP2, CFD,
STAB1, IMPDH1, RPL11, CLASRP, RP11-277B15.1, NPM1P48, CPSF7, GRK6, CFP, AHR, CTSD, DUSP7, SLC6A6, IL6R, STIMATE, FBXL19, WASH5P, PRKCD, PLB1, SNORC, CELF2, GSDMD, NOP9, ABHD2, ANKRD20A7P,
GNB1, CCDC88B, GRIFIN, ADGRA2, RPS2P5, STK26, ANXA6, LPCAT2, SYK, NCOR2, OSGIN2, CSTA, ARAP1, RP11-2C24.9, SNTB1, GANAB, RPL12, EFHD2, SSBP4, RPL23AP42, RP11-613F22.6, RAB5C, EEF2, CHD3, AC009963.3
